Abnormality of circulating enzyme level
Homo sapiens, DisGeNET, all sources

UMLS: C4023591
Class: Finding

Score 0.1 to 0.3 (6):
ACADVL AGXT CFTR PRSS1 SPINK1 CTRC
